Organism: Homo sapiens
Source: DGIdb

Targets (5):
- GLUL (glutamate-ammonia ligase): TTD
- NOTCH1 (notch receptor 1): CGI
- NOTCH2 (notch receptor 2): CGI
- APH1A (aph-1A gamma-secretase subunit): inhibitor; ClearityFoundationClinicalTrial
- APH1B (aph-1B gamma-secretase subunit): inhibitor; ClearityFoundationClinicalTrial

Compound: MK-0752
